Relations of Homo sapiens ADGRB3 in curated interaction databases, through Pathway Commons

ADGRB3 interacts with C1QL2 (BioGRID) [PMID 21262840]; C1QL3 (BioGRID) [PMID 21262840]; DSCR9 (IntAct) [PMID 35914814]; ELMO1 (BioGRID) [PMID 21930703]; GPATCH11 (IntAct/BioGRID) [PMID 25416956]; GPR37L1 (IntAct/BioGRID) [PMID 32296183]; MUC1 (IntAct/BioGRID) [PMID 32296183]; OXCT1 (IntAct/BioGRID) [PMID 30021884]; S100P (BioGRID) [PMID 33961781]; SLC7A1 (IntAct/BioGRID) [PMID 32296183]; SNTA1 (BioGRID) [PMID 15123239]; TLCD4 (IntAct/BioGRID) [PMID 32296183]; ZNF24 (IntAct) [PMID 20195357].